tolfenamic acid
Homo sapiens, DrugCentral

Targets (5):
- AKR1C3 (aldo-keto reductase family 1 member C3): pKi 8.1; enzyme
- AR (androgen receptor): pIC50 4.33; nuclear hormone receptor
- PTGS1 (prostaglandin-endoperoxide synthase 1): pIC50 6.24; enzyme
- PTGS2 (prostaglandin-endoperoxide synthase 2): pIC50 8.3; enzyme
- TTR (transthyretin): pIC50 4.4; secreted
